Organism: Mus musculus
Source: Gene Ontology annotations
Aspect: biological process
Further genes annotated only to more specific terms: 993
Evidence codes: IBA biological aspect of ancestor; IDA direct assay; IEA electronic annotation; IGI genetic interaction; IMP mutant phenotype; ISO sequence orthology; ISS sequence or structural similarity; NAS non-traceable author statement; TAS traceable author statement

Genes annotated directly (102):
- Asxl1 (ASXL transcriptional regulator 1): acts upstream of or within, IMP PMID:19861679 | involved in, IBA
- Bcl2 (B cell leukemia/lymphoma 2): acts upstream of or within, IMP PMID:8170972
- Blvrb (biliverdin reductase B): acts upstream of or within, IMP (occurs in spleen) PMID:33359909
- Bmp2 (bone morphogenetic protein 2): acts upstream of or within, IMP PMID:8898212
- Bmp7 (bone morphogenetic protein 7): acts upstream of or within, IMP PMID:7590254
- Crkl (Crk like proto-oncogene, adaptor protein): acts upstream of or within, IMP PMID:11242111
- Cul1 (cullin 1): acts upstream of or within, IMP PMID:10508527
- Cxcr4 (C-X-C motif chemokine receptor 4): involved in, TAS PMID:9634237
- Dll1 (delta like canonical Notch ligand 1): involved in, NAS PMID:10473134
- E2f4 (E2F transcription factor 4): acts upstream of or within, IMP PMID:10983976; IMP PMID:10983977
- E2f5 (E2F transcription factor 5): acts upstream of or within, IMP PMID:9553039
- Efnb2 (ephrin B2): acts upstream of or within, IMP PMID:15223334
- Ep300 (E1A binding protein p300): acts upstream of or within, IMP PMID:14517255
- Ephb2 (Eph receptor B2): acts upstream of or within, IMP PMID:15223334
- Ereg (epiregulin): involved in, TAS PMID:9337852
- Eya1 (EYA transcriptional coactivator and phosphatase 1): acts upstream of or within, IMP PMID:12070080
- Fgf10 (fibroblast growth factor 10): acts upstream of or within, IMP PMID:10964474; IMP PMID:12615071; IDA PMID:14651921; IMP PMID:15843416
- Fgfr2 (fibroblast growth factor receptor 2): acts upstream of or within, IMP PMID:12666202
- Fli1 (Fli1 proto-oncogene, ETS transcription factor): acts upstream of or within, IMP PMID:10981960
- Foxf1 (forkhead box F1): acts upstream of or within, IMP PMID:11809759 | involved in, IBA
- Gamt (guanidinoacetate methyltransferase): acts upstream of or within, IMP PMID:15028668
- Gdf11 (growth differentiation factor 11): acts upstream of or within, IMP PMID:15548585
- Gmnn (geminin): acts upstream of or within, IDA PMID:9671596
- Gpc3 (glypican 3): acts upstream of or within, IMP PMID:9853964
- Grem1 (gremlin 1, DAN family BMP antagonist): acts upstream of or within, IMP PMID:15198975
- Gsk3b (glycogen synthase kinase 3 beta): acts upstream of or within, IMP PMID:10894547
- Hhex (hematopoietically expressed homeobox): acts upstream of or within, IMP PMID:14736744
- Hhip (Hedgehog-interacting protein): acts upstream of or within, IMP PMID:12917290
- Hoxa13 (homeobox A13): acts upstream of or within, IMP PMID:10210434
- Hoxa3 (homeobox A3): acts upstream of or within, IMP PMID:15100241
- Ift88 (intraflagellar transport 88): acts upstream of or within, IMP PMID:15226261
- Igf1r (insulin-like growth factor I receptor): acts upstream of or within, IMP PMID:12101187
- Igf2 (insulin-like growth factor 2): acts upstream of or within, IMP PMID:12101187
- Insr (insulin receptor): acts upstream of or within, IMP PMID:12101187
- Jag1 (jagged 1): acts upstream of or within, IMP PMID:11181574
- Lama5 (laminin, alpha 5): acts upstream of or within, IMP PMID:12743034
- Lhx4 (LIM homeobox protein 4): acts upstream of or within, IMP PMID:12183375
- Mapk1 (mitogen-activated protein kinase 1): acts upstream of or within, IDA PMID:11684667
- Mapk3 (mitogen-activated protein kinase 3): acts upstream of or within, IDA PMID:11684667
- Med1 (mediator complex subunit 1): acts upstream of or within, IMP PMID:10747854
- Ndst1 (N-deacetylase/N-sulfotransferase (heparan glucosaminyl) 1): acts upstream of or within, IMP PMID:10664446; IMP PMID:10852901
- Nek8 (NIMA (never in mitosis gene a)-related expressed kinase 8): involved in, IEA; ISO
- Nkx2-1 (NK2 homeobox 1): acts upstream of or within, IMP PMID:8557195
- Nlrp5 (NLR family, pyrin domain containing 5): acts upstream of or within, IMP PMID:10754103
- Notch2 (notch 2): involved in, TAS PMID:12496659; IEA
- Otx2 (orthodenticle homeobox 2): acts upstream of or within, IMP PMID:14625556
- Palb2 (partner and localizer of BRCA2): acts upstream of or within, IMP PMID:20484223
- Pax1 (paired box 1): acts upstream of or within, TAS PMID:10197584
- Pax4 (paired box 4): acts upstream of or within, TAS PMID:10197584
- Pax5 (paired box 5): acts upstream of or within, TAS PMID:10197584
- Pax7 (paired box 7): acts upstream of or within, TAS PMID:10197584
- Pax8 (paired box 8): acts upstream of or within, TAS PMID:10197584
- Pax9 (paired box 9): acts upstream of or within, TAS PMID:10197584
- Pbx1 (pre B cell leukemia homeobox 1): acts upstream of or within, IMP PMID:11912494 | involved in, IBA
- Pdgfa (platelet derived growth factor, alpha): acts upstream of or within, IMP PMID:14522834; IGI with Pdgfc PMID:15361870
- Pdgfc (platelet-derived growth factor, C polypeptide): acts upstream of or within, IGI with Pdgfa PMID:15361870; IMP PMID:15361870
- Pdgfra (platelet derived growth factor receptor, alpha polypeptide): acts upstream of or within, IMP PMID:10806482
- Phlda2 (pleckstrin homology like domain, family A, member 2): acts upstream of or within, IMP PMID:12032310
- Pitx2 (paired-like homeodomain transcription factor 2): acts upstream of or within, IMP PMID:10572050 | involved in, IEA
- Pnpla6 (patatin-like phospholipase domain containing 6): acts upstream of or within, IMP PMID:14749382
- Prickle1 (prickle planar cell polarity protein 1): involved in, IMP PMID:33144400
- Prkar1a (protein kinase, cAMP dependent regulatory, type I, alpha): acts upstream of or within, TAS PMID:7775586
- Prkar1b (protein kinase, cAMP dependent regulatory, type I beta): acts upstream of or within, TAS PMID:7775586
- Prop1 (paired like homeodomain factor 1): acts upstream of or within, IMP PMID:12183375; IMP PMID:15459176
- Ptch1 (patched 1): acts upstream of or within, IMP PMID:12917290
- Rdh10 (retinol dehydrogenase 10 (all-trans)): acts upstream of or within, IMP PMID:17473173
- Rela (Rela proto-oncogene, NFKB subunit): acts upstream of or within, IMP PMID:9120401
- Slc26a4 (solute carrier family 26, member 4): acts upstream of or within, ISS PMID:10449762
- Slit3 (slit guidance ligand 3): acts upstream of or within, IMP PMID:14550534; IGI with Slit1 PMID:15091338; IGI with Slit2 PMID:15091338
- Smarcc1 (SWI/SNF related BAF chromatin remodeling complex subunit C1): acts upstream of or within, IMP PMID:11604513
- Sox3 (SRY (sex determining region Y)-box 3): acts upstream of or within, IMP PMID:14981518
- Sycp2 (synaptonemal complex protein 2): acts upstream of or within, IMP PMID:16717126
- Tbx3 (T-box 3): acts upstream of or within, ISO PMID:9207801
- Tcf21 (transcription factor 21): acts upstream of or within, IMP PMID:10944221
- Tgfb1 (transforming growth factor, beta 1): acts upstream of or within, TAS PMID:8421714 | involved in, IEA
- Tgfb3 (transforming growth factor, beta 3): acts upstream of or within, IMP PMID:14697364 | involved in, IEA
- Tgfbr2 (transforming growth factor, beta receptor II): involved in, ISO
- Tgm1 (transglutaminase 1, K polypeptide): acts upstream of or within, IMP PMID:10567386
- Th (tyrosine hydroxylase): acts upstream of or within, IMP PMID:7715703
- Thra (thyroid hormone receptor alpha): acts upstream of or within, IMP PMID:9927422
- Thrb (thyroid hormone receptor beta): acts upstream of or within, IMP PMID:9927422
- Tnf (tumor necrosis factor): acts upstream of or within, IMP PMID:8879212
- Tnfsf11 (tumor necrosis factor (ligand) superfamily, member 11): acts upstream of or within, IMP PMID:9950424
- Traf6 (TNF receptor-associated factor 6): acts upstream of or within, IMP PMID:15705807
- Treh (trehalase (brush-border membrane glycoprotein)): involved in, ISO; IEA
- Trp63 (transformation related protein 63): acts upstream of or within, IMP PMID:10227294
- Tymp (thymidine phosphorylase): acts upstream of or within, TAS PMID:10229200
- Vdr (vitamin D (1,25-dihydroxyvitamin D3) receptor): acts upstream of or within, IMP PMID:9241280
- Vegfc (vascular endothelial growth factor C): acts upstream of or within, IMP PMID:14634646
- Wnt1 (WNT family member 1): acts upstream of or within, TAS PMID:9889131 | involved in, IEA
- Wnt10a (WNT family member 10A): acts upstream of or within, TAS PMID:9889131 | involved in, IEA
- Wnt10b (WNT family member 10B): acts upstream of or within, TAS PMID:9889131 | involved in, IEA
- Wnt11 (WNT family member 11): acts upstream of or within, TAS PMID:9889131 | involved in, IEA
- Wnt2b (wingless-type MMTV integration siteWNT): acts upstream of or within, TAS PMID:9889131 | involved in, IEA
- Wnt3 (WNT family member 3): acts upstream of or within, TAS PMID:9889131 | involved in, IEA
- Wnt3a (WNT family member 3A): acts upstream of or within, TAS PMID:9889131 | involved in, IEA
- Wnt5a (WNT family member 5A): acts upstream of or within, TAS PMID:9889131 | involved in, IEA
- Wnt5b (WNT family member 5B): acts upstream of or within, TAS PMID:9889131 | involved in, IEA
- Wnt6 (WNT family member 6): acts upstream of or within, TAS PMID:9889131 | involved in, IEA
- Wnt7a (WNT family member 7A): acts upstream of or within, TAS PMID:9889131 | involved in, IEA
- Wnt8b (WNT family member 8B): acts upstream of or within, TAS PMID:9889131 | involved in, IEA
- Wnt9b (WNT family member 9B): acts upstream of or within, TAS PMID:9889131

Genes annotated directly: involved in, IBA (9):
- Asxl2 (ASXL transcriptional regulator 2)
- Asxl3 (ASXL transcriptional regulator 3)
- Foxf2 (forkhead box F2)
- Meis1 (Meis homeobox 1)
- Meis2 (Meis homeobox 2)
- Meis3 (Meis homeobox 3)
- Pbx2 (pre B cell leukemia homeobox 2)
- Pbx3 (pre B cell leukemia homeobox 3)
- Pbx4 (pre B cell leukemia homeobox 4)

Genes annotated directly: involved in, IEA (12):
Col9a1 Fat3 Fbn2 Pkd1 Sfrp4 Tcap Tgfb2 Wnt16 Wnt2 Wnt4 Wnt7b Wnt8a

GO term: animal organ morphogenesis
Morphogenesis of an animal organ. An organ is defined as a tissue or set of tissues that work together to perform a specific function or functions. Morphogenesis is the process in which anatomical structures are generated and organized. Organs are commonly observed as visibly distinct structures, but may also exist as loosely associated clusters of cells that work together to perform a specific function or functions.
Identifier: GO:0009887
Parent terms: is a anatomical structure morphogenesis; part of animal organ development
Child terms with annotated genes: heart morphogenesis (301); specification of animal organ position (3); gland morphogenesis (123); genitalia morphogenesis (17); gonad morphogenesis (3); odontogenesis (132); skin morphogenesis (13); establishment of animal organ orientation (2); embryonic organ morphogenesis (344); muscle organ morphogenesis (95); animal organ formation (42); skeletal system morphogenesis (265); brain morphogenesis (46); trabecula formation (25); bone morphogenesis (117); lung morphogenesis (65); bronchus morphogenesis (2); trachea morphogenesis (12); cartilage morphogenesis (14); kidney morphogenesis (103); uterus morphogenesis (6); pancreas morphogenesis (4); mesenchyme morphogenesis (57); ureter morphogenesis (9); sensory organ morphogenesis (334); larynx morphogenesis (3)
